# Non-Classical monocyte - Respiratory System

Organism: Homo sapiens
Source: Enrichr library HuBMAP ASCTplusB augmented 2022
Set type: marker genes of a cell type
Resource: https://hubmapconsortium.github.io/ccf-asct-reporter/

Genes (102):
- AIF1 (allograft inflammatory factor 1)
- APOC4-APOC2 (APOC4-APOC2 readthrough (NMD candidate))
- AQP9 (aquaporin 9)
- C1orf162 (chromosome 1 open reading frame 162)
- C1QA (complement C1q A chain)
- C1QB (complement C1q B chain)
- C1QC (complement C1q C chain)
- C3AR1 (complement C3a receptor 1)
- CCL18 (C-C motif chemokine ligand 18)
- CD163 (CD163 molecule)
- CD300A (CD300a molecule)
- CD300LF (CD300 molecule like family member f)
- CD33 (CD33 molecule)
- CD48 (CD48 molecule)
- CD52 (CD52 molecule)
- CD53 (CD53 molecule)
- CD84 (CD84 molecule)
- CD86 (CD86 molecule)
- CLEC10A (C-type lectin domain containing 10A)
- CLEC12A (C-type lectin domain family 12 member A)
- CLEC5A (C-type lectin domain containing 5A)
- CLEC7A (C-type lectin domain containing 7A)
- CSF1R (colony stimulating factor 1 receptor)
- CSF2RB (colony stimulating factor 2 receptor subunit beta)
- CSF3R (colony stimulating factor 3 receptor)
- CYBB (cytochrome b-245 beta chain)
- DOK2 (docking protein 2)
- DPEP2 (dipeptidase 2)
- F13A1 (coagulation factor XIII A chain)
- FCER1G (Fc epsilon receptor Ig)
- FCGR1A (Fc gamma receptor Ia)
- FCGR2B (Fc gamma receptor IIb)
- FCGR3A (Fc gamma receptor IIIa)
- FCGR3B (Fc gamma receptor IIIb)
- FGD2 (FYVE, RhoGEF and PH domain containing 2)
- FGR (FGR proto-oncogene, Src family tyrosine kinase)
- FOLR2 (folate receptor beta)
- FPR3 (formyl peptide receptor 3)
- GIMAP1 (GTPase, IMAP family member 1)
- GIMAP4 (GTPase, IMAP family member 4)
- GIMAP5 (GTPase, IMAP family member 5)
- GIMAP6 (GTPase, IMAP family member 6)
- GIMAP8 (GTPase, IMAP family member 8)
- GMFG (glia maturation factor gamma)
- HAVCR2 (hepatitis A virus cellular receptor 2)
- HCK (HCK proto-oncogene, Src family tyrosine kinase)
- HK3 (hexokinase 3)
- HLA-DOA (major histocompatibility complex, class II, DO alpha)
- HLA-DPA1 (major histocompatibility complex, class II, DP alpha 1)
- HLA-DPB1 (major histocompatibility complex, class II, DP beta 1)
- HLA-DRA (major histocompatibility complex, class II, DR alpha)
- IGSF6 (immunoglobulin superfamily member 6)
- ITGAL (integrin subunit alpha L)
- JAML (junction adhesion molecule like)
- LAIR1 (leukocyte associated immunoglobulin like receptor 1)
- LCP2 (lymphocyte cytosolic protein 2)
- LILRA6 (leukocyte immunoglobulin like receptor A6)
- LILRB1 (leukocyte immunoglobulin like receptor B1)
- LILRB2 (leukocyte immunoglobulin like receptor B2)
- LILRB4 (leukocyte immunoglobulin like receptor B4)
- LILRB5 (leukocyte immunoglobulin like receptor B5)
- LRRC25 (leucine rich repeat containing 25)
- LY86 (lymphocyte antigen 86)
- LYZ (lysozyme)
- MARCO (macrophage receptor with collagenous structure)
- MCEMP1 (mast cell expressed membrane protein 1)
- MNDA (myeloid cell nuclear differentiation antigen)
- MPEG1 (macrophage expressed 1)
- MRC1 (mannose receptor C-type 1)
- MS4A14 (membrane spanning 4-domains A14)
- MS4A4A (membrane spanning 4-domains A4A)
- MS4A6A (membrane spanning 4-domains A6A)
- MS4A7 (membrane spanning 4-domains A7)
- MSR1 (macrophage scavenger receptor 1)
- NCKAP1L (NCK associated protein 1 like)
- NFAM1 (NFAT activating protein with ITAM motif 1)
- P2RY13 (purinergic receptor P2Y13)
- PARVG (parvin gamma)
- PECAM1 (platelet and endothelial cell adhesion molecule 1)
- PIK3R6 (phosphoinositide-3-kinase regulatory subunit 6)
- PLEK (pleckstrin)
- PTPRC (protein tyrosine phosphatase receptor type C)
- RGS18 (regulator of G protein signaling 18)
- RNASE6 (ribonuclease A family member 6)
- SAMSN1 (SAM domain, SH3 domain and nuclear localization signals 1)
- SASH3 (SAM and SH3 domain containing 3)
- SIGLEC1 (sialic acid binding Ig like lectin 1)
- SIGLEC7 (sialic acid binding Ig like lectin 7)
- SIGLEC9 (sialic acid binding Ig like lectin 9)
- SLA (Src like adaptor)
- SLC11A1 (solute carrier family 11 member 1)
- SNX20 (sorting nexin 20)
- SPI1 (Spi-1 proto-oncogene)
- SPN (sialophorin)
- TASL (TLR adaptor interacting with endolysosomal SLC15A4)
- TLR8 (toll like receptor 8)
- TMEM273 (transmembrane protein 273)
- TPSB2 (tryptase beta 2)
- TREM2 (triggering receptor expressed on myeloid cells 2)
- TYROBP (transmembrane immune signaling adaptor TYROBP)
- VSIG4 (V-set and immunoglobulin domain containing 4)
- WDFY4 (WDFY family member 4)
